Organism: Homo sapiens
Source: Harmonizome dataset Allen Brain Atlas Prenatal Human Brain Tissue Gene Expression Profiles
Set type: tissue
Association: gene-tissue associations by differential expression of gene across tissues
Measurement: gene expression by microarray

High expression (1641):
LOC283788, CTSD, CTSF, MC3R, TTC16, NPBWR1, POM121L1P, UBQLN4, LOC284926, KCTD5, NLRP9, ELK1, BRK1, CD1A, DDI2, ZNF668, FTO, GOLGA6L2, ZBTB40, ADAMTS14, MARK3, VPS54, ANKRD23, RNF115, COA7,
SLC13A1, BTN2A3P, SIRAL2, ZNF3, MYOD1, ZFP91, PDE12, ZRSR2, PRKACG, LINC01098, LOC100287590, ZBTB49, SLC14A1, ZNF589, MCHR2-AS1, CACNG7, PIP4K2A, ZCCHC14, MAMLD1, AURKC, SUGP2, DCAF5, C12orf43, REXO4, CRAMP1,
DLG2, TCAP, ARIH2, POM121B, BECN1, TSSC4, XIAP, ZBED3, DNASE1, PRDM4, ARSK, PIAS4, ISG20L2, GMEB1, SLC38A7, USP10, TGFBRAP1, IWS1, NKIRAS2, NAV2, TOP1, TNRC6C, GPR161, CRYGS, HIRA,
GUF1, DLGAP1-AS2, WNK2, ZNF609, SLC45A1, OR5M8, OR10AD1, SPACA7, MUC21, MS4A3, GPD1L, FFAR3, BCORL1, RPL7L1, ATCAY, HK1, SPG7, LOC100287825, CTNND2, ZKSCAN1, OR7E91P, SULT1A3, SLITRK5, ARFRP1, GOLGA2,
GPR173, MTG2, BRSK2, PCDHGB5, CYB5R5, FHOD3, KCNE2, SPACA1, GPR4, NME6, PTPN1, ATL2, FAM217B, LOC401357, CDK5RAP1, TNPO3, ALKBH5, ZNF418, DEPDC5, KDM4A, SEMA3G, DAND5, LOC493754, PYGO2, ALG12,
BCAS3, ZNF134, SIAH3, ABHD2, ARHGAP35, MGC27345, ABCG1, WEE2-AS1, FAM161B, RPAP1, CAMKK2, ZNF8, MORC2-AS1, TMEM44, EVI5L, PRH2, ATAT1, ELMO1, RCAN1, ZZEF1, PI4KB, ELAVL3, TCEAL4, UBE2R2, PART1,
NAT9, FZD4, CLASP1, VILL, FAM221B, RBFOX2, LOC254028, RANBP3, OR51G2, CHPF, TAF1C, ZNF785, ARHGAP8, VPS53, OR51T1, TEPSIN, BAZ1B, ACP2, MAGI3, ABL2, MAP3K3, DFFA, CLK3, PA2G4, VPS35L,
ATN1, EXTL3, TSBP1, EPM2A, MPG, LOC148413, PCDHGA12, SMARCA4, GOLGA2P5, PPP3R2, NEDD9, PCDH10, BCL9L, BRD4, CICP26, LRRTM2, GGA3, LPAL2, MFHAS1, OR2L8, NSD2, MIR646HG, CALCOCO1, ZC3H18, BRD3,
PHF2, LOC730234, STMN1, ANO4, RP9, GRTP1, ZFAND3, KCNQ5, GABRA3, POGK, TRMT44, MTRFR, UMPS, H2BW4P, CTNNBL1, ATAD3A, SLC2A14, SDHA, FASN, NLRP11, MS4A13, YPEL4, LINC01556, RALGDS, ZNF629,
SMOX, PRKAB1, OR6T1, DCAF8, ADCY2, TRAFD1, LOC284242, MARCKSL1, BFAR, C1orf220, LDB1, DNAJC30, PHRF1, CCDC137, PHLDB1, HSFX1, CACNB4, HCFC1, EIF1AD, DCAF1, OGG1, BAP1, ACAD8, IGSF3, DNMT1,
OVOL1, LOC284825, RIC8A, DUSP4, POU6F1, ATXN7L1, VSTM2L, DSCAM, CSF2RB, CENPBD1P, LOC100288893, SH3BP5L, ADD1, LIPE, NDST2, EPS15L1, FLJ42627, STAG3, ZNF506, RSKR, RNF24, LOC645181, TRIM3, ZBTB39, COPS7A,
OSBPL2, IFITM10, BMP3, PCSK7, LOC441124, ZSCAN22, ARFGAP2, LEO1, ITSN1, CICP22, INO80B, NOL4L, KIAA0319L, CSNK1E, IFFO1, LOC100294391, ZNF513, KDM6B, PROX2, CNKSR2, TTF1, GTF2F1, PUS1, TOM1, GAPDH,
ZNF554, PCDHB9, TOR1B, AP1G1, ARHGEF10L, OR56A5, SPATA2, LINC01001, C11ORF48, TMEM94, SLC45A4, TSC2, ECT2L, AFF3, PES1, IP6K2, OSBP2, ARL8A, CITED2, GIGYF2, PSMD2, DNAAF9, ESYT2, NXF1, TRIM39,
QRICH1, DRICH1, CARM1, ARFGEF3, RPAIN, SMG9, JAKMIP2, LOC646999, ARSB, NPSR1, WBP11P1, RPUSD3, SEC24C, PKD1P1, LOC150776, SLC7A9, ZNF428, SURF6, E4F1, FRMD4B, SLC35E1, PSMD11, BRPF1, KLRG1, IL15,
PCDHB7, MEGF11, LY6G5B, PLGLB1, LARGE1, PIP5K1A, FOXJ2, TCEAL2, LINC01102, STXBP1, UBE2Q1, FMNL2, CASP2, RNF185, ARHGAP23, AP4B1, CHD8, PLGLB2, ITGA9, PAK2, DAP, TESPA1, ATP2A1, TMCC1, RASA3,
XPO7, ELP3, RALGPS1, MAP7D1, DLST, RAB40C, LMO4, TMEM131, LINC01003, EIF2B1, ZEB2, RAD54L2, PMS2, HIP1R, DOP1B, SLC16A6, AP1M1, TCEAL3, SRGAP3, CEP104, AGAP11, KCNC3, PORCN, RAB2B, MED22,
MLYCD, ARHGEF18, ZNF114, FAM53A, UBN1, CA5BP1, TRRAP, YEATS2, TECPR1, RABGAP1, ZNF174, SMARCC2, PLSCR3, UPF3B, FAM124A, VPS39, RAB3GAP1, GTPBP2, ANAPC1, H2BW2, PSMD1, GGA2, RAB7A, JUN, AGK,
SH3BP5, SYTL4, MTOR, KCNJ6, JMJD7-PLA2G4B, M6PR, ABCB9, RDH13, AP3D1, EXOC6B, RHNO1, LOC643923, ARHGAP1, LOC100131471, WDR46, ANKRD13D, MYT1L, RPUSD2, FBXO21, EPHB2, KRT80, ABCA10, GRIPAP1, TXNRD2, PMM2,
TUBGCP5, TP53BP1, RTL6, TRPC5, EMSY, IK, CLMP, DLGAP4, USP21, FAM193A, CEP68, YJU2, REPS1, RNF123, ABCA11P, ZNF436, ZNF562, ADCY8, ZNRF1, DPPA5, CSTPP1, CNOT4, SMYD5, LARP1, DHX38,
ATP13A1, CAND2, TUBGCP2, ADGRL3, FSAF1, RPRM, MCM3AP-AS1, ZGPAT, RNF32-DT, GSK3A, PRDM10-DT, LPIN2, TOP1P1, LMBR1L, KRT39, NDUFA10, ZNF121, ZKSCAN4, TMEM121B, PSMB2, NAA40, SMCO3, SNX29P2, TBP, RFPL3S,
PICALM, ZNF350, CHRNB2, ARRDC1-AS1, ABCA1, ZNF471, CFL1P1, ERICH1, YJU2B, NADSYN1, MPZL1, BEND5, LOC90784, WWC1, DNAJC17, SSR1, DDX24, CTBP1-DT, PDPK1, IRS2, TAFAZZIN, TCF25, RBFOX3, ARHGEF7, APC2,
NR2F2-AS1, BLTP2, ELMOD1, SPDYE2, C6orf62, ANKRD11, VPS8, LOC100132261, VPS33B, ZFYVE27, DRAXIN, INTS4, SHTN1, SYNDIG1, TEX12, SULF2, MIR205HG, RBM6, ZNF585A, LINC01587, WDR82, CRYBB2P1, MAK16, PML, MTCL3,
OR3A1, EDEM1, VCP, ARHGEF11, NMNAT2, ZFPL1, TAOK3, HINFP, PLEKHO1, SETDB1, ITGB6, CCDC136, KDM2B, MPPE1, TMEM127, PI4KA, TASP1, MTMR14, ZNF19, BCL2L11, DDX51, PRXL2A, ZNF234, KIAA0753, ZNF653,
MACO1, YY1AP1, GTF2IRD1, LOC100131510, PABPN1, PPP1R14C, SMS, CSNK2A2, ZNF512, CFAP20, PLEKHM2, NRL, TET2, TCF7, KRTAP19-7, TADA3, PSMG3-AS1, OR56B1, SYVN1, METAP1, CDC123, ARIH1, HEXD, FOXRED2, ZNF48,
SRSF5, CKAP5, INTS4P1, MRPL43, SUV39H2, METTL2B, CGNL1, OAS2, GTPBP6, USF3, ALKBH8, LRRC14, ZNF282, NCOA6, CSRP2, KIF3C, TACC2, NHLRC1, GPR35, ENPP3, EXOC7, EHMT2, UBAP2, LINC00324, KMT2C,
GLRA2, ARAP2, C9orf78, PRSS23, FFAR4, DTX3, PPP2R5D, COLGALT2, GAREM1, WDR4, SLTM, MBD5, APOL6, SUPT7L, PRPSAP2, GPR156, NAPA, PHACTR4, GOLT1B, TAP2, LOC100129616, NAG18, EIF2AK1, AGO2, PPM1L,
GTF2I, MEOX1, MS4A7, SOX12, GTF2H4, MUC17, ZDHHC11, CDIPT, KCNRG, CHMP7, MPHOSPH8, ARCN1, FXR2, HARS2, FHL2, RMC1, RRAS2, CAP1, WBP11, HNRNPAB, PIP5K1C, BSDC1, MLXIP, MCCC2, KRT33A,
SPEN, LOC645937, ZNF550, TMX2, RNASEH1, DDX19B, GPATCH1, NSFL1C, ZDHHC7, ZNF18, RPL13P5, EXOC3-AS1, IRF2BP2, SLC35D4, ZNF443, VEGFA, ZNF211, CFAP263, ENOX1, C11orf24, LRFN2, ITFG2, CAP2, KRTAP10-11, FREY1,
NHSL1, UBTF, AHSA1, SZT2, EIF2B5, PACS1, B4GALT7, ELL, TRAPPC11, EPS8, ATF7IP, PTPA, BACE1, PPP1R18, ANGEL1, EGR3, TSEN2, TRPV1, TUT4, KIAA0825, PRPF31, HARBI1, SLC39A2, MB21D2, TRPC4AP,
TSEN54, ATXN2, NINL, QSOX2, FAM50A, GAS8-AS1, B4GALT5, ZNF574, RBFOX1, CXXC4, ADAMTS9, RABL2B, PABPC4, TMEM234, AGO4, TAF1, GSPT2, QRSL1, CEP85L, WDR20, CDC37, TIMM44, ATP6AP1L, PATZ1, ATXN7L3B,
CPOX, INPP4A, ZNF749, LOC100133131, MAPRE2, AGPAT4, ARPC2, ILKAP, FAM32A, BRD9, EVPL, TAS2R14, TIGD1, ZFTRAF1, CLASRP, TSPAN14, IQSEC3P3, APH1A, MAP3K4, ZNF71, SKIC2, LOC100294362, MRM3, GNB1, ZNF331,
ACTR3B, GON4L, LOC643085, LSG1, ZBTB6, DDX42, NOP2, ARF1, PDGFC, CXXC1, IGLON5, PSMD3, DDX23, GRIN2B, ZNF827, BRME1, ZNF221, HDGFL2, RDH12, LOC100418883, SLC9A8, ZNF473, LRSAM1, PHACTR1, NFKBIB,
SEPTIN3, TOMM40, TMC2, LINC00526, PDAP1, AKAP8L, PIGU, MAN2A2, AATF, MED18, ALDH5A1, NEBL, SLC61A1, USP27X, CCDC9, LRRC61, USP48, TTLL1, PYROXD2, DRC4, KAT14, KRABD2, ZSWIM1, MPND, VPS13D,
GOLGA2P11, GFOD2, PRR23A, ZNF597, IL19, MYO16, GABPB1-IT1, HECTD4, RNASEK, BTD, ILDR1, FTCDNL1, MASP2, UBE2QL1, LOC202181, RABL2A, CHST12, ZBTB17, MNT, DENND4B, NDRG1, FYTTD1, SNRNP70, NICN1, ZNF671,
MTMR12, GUCY1A2, IGLL1, SCYL1, DPF1, ACAP3, NYX, EIF4H, TMEM192, MAP3K9, SP9, TRIO, SYNPO2L, IGLL3P, TRIM65, GALE, NRG2, OR52H1, KRABD5, ST8SIA4, SP2, LINC01000, PLCXD1, TOP2B, RERE,
UBE2G2, ZNF689, NSUN2, ATXN7L3, OR6Q1, NSG2, DLGAP1, GPC2, ZNF793, RAF1, SPIRE2, DUSP14, XXYLT1, PRRC2A, GSK3B, AFG3L1P, NXNL2, SHKBP1, LRRC3, GTF2B, WBP1L, LRRC37A4P, EXT1, NCOR1, CIRSR,
SCAMP3, PSMA5, VPS33A, GPHRB, LOC100133150, ATG4B, PPME1, TREM1, ZNF676, CCDC42, TUBB3, LOC401098, LOC338620, CTSE, CHFR, RNF5, PIK3CD, FAM76A, LONP1, CBX3P2, GPKOW, ACP4, LSM14B, RBM4B, INTS12,
MADD, OR8U3, IL21R, CHERP, PSMD7, TNIK, EEFSEC, ANAPC5, SLC25A38, DOCK9, TERF2, REPIN1, TINF2, ERCC3, ARPC1A, DPYSL4, FYN, SLC25A28, PDCD11, VPS45, METTL2A, ZC3H7A, NFS1, BASP1, AMER2,
FLT4, CSNK2A1, GRAMD1A, SYMPK, DDA1, CRCP, UPF2, INSYN2B, CERS1, CHSY3, SERPINB3, NCAN, CD2BP2, DHX8, BYSL, NPIPB15, MAP6, NCDN, SV2A, BRD10, FAM218A, SLC16A7, XPO6, PROSER3, POLR3C,
LINC02912, TRAP1, GAR1, POU3F2, ADIPOR1, LNPEP, GFOD3P, ANK1, LOC220729, CABIN1, PPP5C, NOXRED1, PBX1, LOC145783, POPDC1, PCED1B, MAPT, BCAR1, USP19, PI4K2A, FBXL12, CAMK1D, PCDHB13, AGAP4, LOC100133211,
BSN, IKZF5, ARPC5, GAK, GALNT2, WARS1, ZMAT2, MRRF, ARK2C, PPA2, LOC644006, FHIP1B, PCBP1, ATG13, MROH2A, POU3F3, CNTN1, MACROD2, MYBPHL, PREB, SULT2B1, LOC646670, DDX31, YBX3, VARS1,
DHRS1, MIPEP, SNRK, TIAM2, SLC52A2, SLMAP, MGC27382, UBA1, LOC284912, CYTH2, KRABD3, RRN3P3, XPC, ASH2L, KDM5C, MOSPD3, ELAC2, UPF1, SPTBN2, FZD6, TMEM8B, TMEM201, ABCF2, ACTRT2, SETMAR,
BRCC3, ZNF721, TAPT1, GATAD2B, PMPCA, DOCK7, HMGXB3, GFRA1, SAP30BP, NLGN2, CBX1, CD209, PLEKHM3, BLOC1S4, ULK1, NAF1, ALAS1, NOP16, BAHD1, LGSN, ARL10, DCX, CNIH3, MRTO4, PAFAH1B3,
VLDLR, GIT1, STRIP1, HYOU1, CYBC1, ZNF335, CCDC192, PHF21A, ZNF366, CEP131, GAS2L1P2, LTO1, CTU2, DPP3, NOC4L, NCOA5, HOOK2, BUD23, CRMP1, ENC1, AP2B1, PLEKHG5, GPR19, TMEM43, LINC00265,
TNPO1, LOC100129321, ZNF34, IRAK1, GPR21, RMND5B, PLOD3, LONP2, QDPR, GUSBP1, RANBP9, CSRNP2, GIP, CSNK2A3, MAD2L1BP, ZBED5, BRD1, IMMT, GAS2L2, IPO9, LNX2, SYT1, FLII, TADA2A, VANGL2,
KRT33B, INPP1, USP5, CUTALP, BANP, NCOR1P1, CLDN20, BTN3A1, CDK19, BCL11B, TCEA2, TPRXL, ATP2A2, APCS, EDC3, SUGP1, ANKS3, PALM, MRPS6, SDK1, MIR124-1HG, RNPS1, CARS1, TCERG1L, SPIRE1,
WDR33, FBXL6, OR2H2, MAP4K4, TAF6, RUNDC1, MED10, ZNF490, PRPF19, U2AF2, ZDHHC5, AMBRA1, DNAJC11, MRAS, HECW1, AAMP, NPRL3, ZNF738, ALKBH4, BIN3, CLDN1, APBB3, RXYLT1, OS9, SLCO3A1,
KRT15, RIMKLB, SMPD4, MED12, PSMC1P4, SRRT, LINGO1, LINC00294, ZSWIM4, CPNE8, BAIAP2L1, TBC1D30, STARD3, INPP5E, CFTR, ACIN1, YTHDF1, TENM3, RAB17, RRN3P1, EDN2, PFDN6, FERD3L, AHDC1, DHX37,
SSU72P1, MOK, GAPVD1, PINX1, PBRM1, HSP90AA1, CAMK1G, ZNF527, SLC35F2, LOC401913, LIMS3, THAP4, SLC31A1, NF1, ZBTB43, GRIN2C, IDI2, PFKL, ZNF251, ARHGDIB, ADCK1, THRB, DPYSL3, KDM1A, NAV1,
SLC16A13, MTCL2, NTMT1, PEMT, LRRC4, SDHAF2, SDK2, PREP, MCCC1, CMIP, SPATA18, ZNF343, LINC01128, SH2D4B, GORASP2, PDXDC2P, CYP4B1, VSTM5, UNC13B, DIDO1, PRCC, ZNF564, LOC100507530, ANKRD13B, GTF3C5,
LDB2, FOXO3, FDCSP, WIPI2, RBM5, BRD8, BCS1L, MANSC4, NR6A1, VN1R1, GJB6, SLC25A22, ANP32A, FUS, HPX, ZDHHC9, UCKL1, ANAPC2, SMPD1, MTPAP, JRKL, DAZAP2, HOOK3, TIPE1, NUDC,
DNAJB12, ZNF462, GGT8P, CADM4, LIMD2, SLC39A7, MAGI2, TOX, OVOL3, ZSWIM8, HDAC6, MYO9A, RECQL5, WDR45B, KRTAP10-8, CRSP8P, SOS1, PCDHB8, TCTN2, GIPC3, PTPRO, SAC3D1, HSPA12A, UBE4B, RBM10,
SLA, GABRA4, POR, KRT31, GARIN2, CCDC71L, SLN, DNAJC8, HPCAL1, ZSCAN32, SETD2, BRI3BP, AP3B2, ODF1, SRGAP1, ANAPC1P1, MFSD12, KNCN, MACROH2A2, KLK5, GTF2IRD2P1, FAM110C, PEX14, GADL1, JPH3,
COX19, ZNF821, TMEM167B, ABCD2, KLHL22, NIP7, ZNF622, MSL1, MRPS11, KMT2B, LOC100133920, COL12A1, GPS1, BLK, SH3BGRL2, CSNK1G1, MARCHF4, HDGFL1, ZNF430, ADD2, RP9P, RPIA, SLC7A5P2, ZBTB11, NAALADL1,
PLEKHA5, PDCD7, UIMC1, RNF10, LINC01061, CSRNP3, C6orf136, CCM2, UBE2L6, NCAM1-AS1, FRA10AC1, CTTN, VPS26B, TANGO2, CNOT3, CNP, TUBGCP6, LRRFIP2, SF3B2, RFLNA, ZNF875, INO80, PYM1, CASTOR3P, PPP2R2D,
CCDC92, CNTN3, DENR, LRRC8B, IGFBP5, STK24, GGNBP2, SLC37A1, DBNL, PELI1, ZNF346, NUTM2E, ATRIP, SNAP47, RNF208, MRPS2, DGUOK, ZSCAN18, C6orf89, TMUB2, DEFA3, DISP1, MED1, RPS6KA2, CIMIP2B,
FOXD4, KRTAP3-2, NEURL4, SOX11, UBXN2B, TESK1, LOC727916, STK38, ARL2BP, ZNF528, ITPR3, MAP3K14, LOC400590, SDAD1, FEZF2, TRAM2, WIZ, KARS1, FOXA2, GOLGA7B, RPN2, SNAP25, DAGLB, ZBBX, LOC729088,
NISCH, ZNFX1, CRAT, ADAMTSL3, PDXP, CLN8, LRRC8A, RILPL1, ZNF454, CEMIP2, MAU2, KCNV1, FARP2, KRT86, ACTR3BP2, LOC729915, GPATCH3, RBM45, LOC387820, SLC4A5, CDC16, MAN2B2, LMBRD2, GRPEL1, USP20,
NCLN, SNX32, SUPT16H, SLC2A3, HNRNPLL, B4GALNT1, MYD88, IKZF4, FBXL18, GRK6, RRP12, GBF1, EIF3CL, MED13L, ZNF585B, EFCAB6, NIPSNAP1, NEK3, MIEF1, HEMK1, OR5B17, HMG20A, LCE3D, TRIM48, MAP1S,
DNASE2B, FBXO48, SAMD8, PTBP3, MZT2B, GARS1, STARD5, WDR83, MAEA, CNOT2, USP36, BCAT1, SBNO1, LOC100190986, RND3, ILF3-DT, PARP2, UBE2H, ZSCAN25, KRT10, DNAJC7, TRIT1, PCID2, AP5Z1, SH2D6,
BRSK1, WDR6, CMTR2, UBALD1, SPATS2, SSRP1, ELOF1, PRRC1, MIEN1, LOC346329, ARMC5, ADRM1, RPH3AL, ATAD3B, LRRC66, CCL27, FICD, AKR1B10P1, ADAM19, CBLB, MTHFD1L, EP400, TUBG2, WDPCP, IL5,
CDKN2A-AS1, SEMA3F, ADAT1, NCBP2, RUVBL1, PUM3, SEC23B, CUL1, TLNRD1, MAPK14, HEATR6, EFNA3, MARS1, JMJD4, INTS9, ABHD17C, CTCF, ANKEF1, TMEM185A, SEC61A1, EML1, RNLS, PKNOX2, NF2, TGM1,
VPS4A, PICK1, CDH19, SRP72, TNRC6B, WWOX, PSD3, NATD1, IRAK4, FBH1, CHD4, DNAJC14, MIDN, PLEKHG1, SIN3B, PLPBP, STIP1, ICAM5, SEPTIN5, LRRTM1, DNTTIP1, USP32P1, PPM1F, PTPN11, RNF150,
SOX4, GTPBP1, CHPF2, CLIP3, NPIPA3, ACSL1, MBD1, CCDC124, CSRP1, SLC22A25, CIRBP-AS1, SF3B3, VPS37C, ZFYVE1, SPECC1L, CCDC51, FAT2, PLG, ERICH4, ARPC5L, NAT10, CDK11B, STK32B, CHST10, ZNF570,
VPS16, NDRG3, DCTN1, CRYBB2, CMC2, EMC8, KLHL17, RAB5C, FAM131C, RNF5P1, ACKR2, KIAA1191, CLIC2, MAF1, MAN1C1, HGSNAT, SEPTIN12, GPR18, GRAMD4, THRAP3, CCDC57, PRR12, SETD4, KCNQ3, PSMC1P9,
DPP6, OTOR, MON1A, CRYZL1, RBM19, SLC23A3, HS3ST2, PTX4, SCMH1, CDH6, ING4, USF2, PEDS1-UBE2V1, CNOT1, ZBTB7C, TRAPPC12

Gene set: intermediate portion of DFC (area 9/46)
